Organism: Homo sapiens
Source: Harmonizome dataset GeneRIF Biological Term Annotations
Set type: biological term
Association: gene-biological term associations from literature-supported statements describing functions of genes
Measurement: association by literature curation

Genes (30):
AGFG1, ATM, BID, CSNK2A1, CSNK2B, CXCL8, DDX1, DDX3X, DDX5, DICER1, EIF5A, HAX1, HNRNPA1, HNRNPA2B1, IGF2BP1, ILF3, KHDRBS1, MATR3, MDFIC, NUP98, PRMT6, PSIP1, PURA, RANBP2, SFPQ,
SRSF1, SRSF5, STAU2, XPO1, ZMAT3

Gene set: rev
